Organism: Homo sapiens
Source: Gene Ontology annotations
Aspect: biological process
Evidence codes: IEA electronic annotation; IMP mutant phenotype

Genes annotated directly (4):
- SNAP23 (synaptosome associated protein 23): involved in, IMP PMID:28265073
- STX11 (syntaxin 11): involved in, IMP PMID:17525286; IMP PMID:19804848; IMP PMID:24227526; IMP PMID:28265073; 1 more
- STXBP2 (syntaxin binding protein 2): involved in, IMP PMID:19804848; IMP PMID:28265073
- VAMP8 (vesicle associated membrane protein 8): involved in, IMP PMID:28265073

GO term: cytotoxic T cell degranulation
The regulated exocytosis of secretory granules containing preformed mediators such as perforin and granzymes by a cytotoxic T cell.
Identifier: GO:0043316
Synonyms: cytotoxic T cell granule exocytosis; cytotoxic T lymphocyte degranulation; cytotoxic T lymphocyte granule exocytosis; cytotoxic T-cell degranulation; cytotoxic T-cell granule exocytosis; cytotoxic T-lymphocyte degranulation
Parent terms: is a leukocyte degranulation; part of T cell mediated cytotoxicity; part of T cell activation involved in immune response
